Organism: Xenopus laevis
Source: Alliance of Genome Resources disease annotations
Evidence codes: IEA electronic annotation

Associated genes (17):
- cat.3.S (catalase, gene 3 S homeolog): implicated via orthology, IEA based on CAT (Hsa)
- sod2.S (superoxide dismutase 2 S homeolog): implicated via orthology, IEA based on SOD2 (Hsa)
- mmp2.S (matrix metallopeptidase 2 S homeolog): implicated via orthology, IEA based on MMP2 (Hsa)
- xylt2.L (xylosyltransferase II L homeolog): implicated via orthology, IEA based on XYLT2 (Hsa)
- vegfa.S (vascular endothelial growth factor A S homeolog): implicated via orthology, IEA based on VEGFA (Hsa)
- cat.2.L (catalase, gene 2 L homeolog): implicated via orthology, IEA based on CAT (Hsa)
- xylt1.S (xylosyltransferase I S homeolog): implicated via orthology, IEA based on XYLT1 (Hsa)
- gpx1.L (glutathione peroxidase 1 L homeolog): implicated via orthology, IEA based on GPX1 (Hsa)
- gpx1.S (glutathione peroxidase 1 S homeolog): implicated via orthology, IEA based on GPX1 (Hsa)
- ggcx.L (gamma-glutamyl carboxylase L homeolog): implicated via orthology, IEA based on GGCX (Hsa)
- abcc6.L (ATP binding cassette subfamily C member 6 L homeolog): implicated via orthology, IEA based on ABCC6 (Hsa)
- cat.L (catalase, gene 1 L homeolog): implicated via orthology, IEA based on CAT (Hsa)
- cat.2.S (catalase, gene 2 S homeolog): implicated via orthology, IEA based on CAT (Hsa)
- xylt1.L (xylosyltransferase I L homeolog): implicated via orthology, IEA based on XYLT1 (Hsa)
- sod2.L (superoxide dismutase 2 L homeolog): implicated via orthology, IEA based on SOD2 (Hsa)
- cat.3.L (catalase, gene 3 L homeolog): implicated via orthology, IEA based on CAT (Hsa)
- vegfa.L (vascular endothelial growth factor A L homeolog): implicated via orthology, IEA based on VEGFA (Hsa)

Disease: pseudoxanthoma elasticum
A connective tissue disease that is characterized by the accumulation of deposits of calcium and other minerals in elastic fibers, which are a component of connective tissue, this can result in changes in the skin, eyes, cardiovascular system and gastrointestinal system.
Identifier: DOID:2738
Synonyms: Groenblad-Strandberg syndrome; Gronblad Strandberg Syndrome; Incomplete Pseudoxanthoma Elasticum; PXE
Parent terms: is a autosomal recessive disease; is a vascular hemostatic disease; is a connective tissue disease; is a Skin Abnormalities; is a Genetic Skin Diseases
